# abnormality of the cheeks

Organism: Homo sapiens
Source: Harmonizome dataset HPO Gene-Disease Associations
Set type: phenotype
Association: gene-phenotype associations by mapping disease genes to disease phenotypes
Measurement: association by data aggregation

Genes (58):
ACTB, ACTG1, ADAMTSL2, AGL, AIP, ASXL1, ATP7A, B9D1, B9D2, BMP2, BPNT2, BRAF, CC2D2A, CEP290, CLCF1, CRLF1, EDN1, EFEMP2, ELN, EYA1, FBLN5, FBN1, FGF3, FLNA, GNAS,
HRAS, HSPG2, IDUA, IFT122, KIF11, KRAS, LMNA, MAP2K1, MAP2K2, MKS1, MOCS1, MOCS2, NOTCH2, NRAS, OCRL, PAX1, PCNT, PIK3CA, RPGRIP1, RPGRIP1L, SH3PXD2B, SHANK3, SIM1, SLC26A2, TAFAZZIN,
TCF4, TCTN2, TMEM216, TMEM231, TMEM67, TUBB4A, WDPCP, WDR19

Link: http://compbio.charite.de/hpoweb/showterm?id=HP:0004426
